microRNA set: NUAK2
Species: Homo sapiens
Database: miEAA, miRTarBase mature

microRNAs (22):
hsa-miR-1972, hsa-miR-3925-5p, hsa-miR-10b-5p, hsa-miR-6124, hsa-miR-2392, hsa-miR-6515-5p, hsa-miR-589-5p, hsa-miR-451b, hsa-miR-765, hsa-miR-6077, hsa-miR-4650-5p, hsa-miR-3688-3p, hsa-miR-6894-5p, hsa-miR-4464, hsa-miR-218-5p, hsa-miR-766-5p, hsa-miR-3148, hsa-miR-3605-5p, hsa-miR-7154-3p, hsa-miR-98-5p, hsa-miR-4443, hsa-miR-4748
